Organism: Mus musculus
Source: miEAA, GO Annotations indirect mature

microRNAs (61):
- mmu-let-7c-5p
- mmu-let-7e-5p
- mmu-miR-10a-5p
- mmu-miR-10b-5p
- mmu-miR-1195
- mmu-miR-1199-5p
- mmu-miR-122-5p
- mmu-miR-124-3p
- mmu-miR-125b-5p
- mmu-miR-1264-3p
- mmu-miR-134-5p
- mmu-miR-135a-5p
- mmu-miR-135b-5p
- mmu-miR-138-5p
- mmu-miR-139-5p
- mmu-miR-149-5p
- mmu-miR-15a-5p
- mmu-miR-16-5p
- mmu-miR-193b-3p
- mmu-miR-200b-3p
- mmu-miR-200c-3p
- mmu-miR-205-5p
- mmu-miR-221-3p
- mmu-miR-222-3p
- mmu-miR-23a-3p
- mmu-miR-23b-3p
- mmu-miR-297b-3p
- mmu-miR-298-5p
- mmu-miR-29a-3p
- mmu-miR-29b-3p
- mmu-miR-3082-5p
- mmu-miR-3089-5p
- mmu-miR-324-3p
- mmu-miR-339-5p
- mmu-miR-34a-5p
- mmu-miR-34b-5p
- mmu-miR-34c-5p
- mmu-miR-449a-5p
- mmu-miR-449b
- mmu-miR-449c-5p
- mmu-miR-451a
- mmu-miR-466a-3p
- mmu-miR-466d-3p
- mmu-miR-466d-5p
- mmu-miR-466e-3p
- mmu-miR-466i-5p
- mmu-miR-466k
- mmu-miR-466l-5p
- mmu-miR-466n-3p
- mmu-miR-467g
- mmu-miR-511-5p
- mmu-miR-5135
- mmu-miR-532-5p
- mmu-miR-546
- mmu-miR-582-5p
- mmu-miR-669f-3p
- mmu-miR-669m-3p
- mmu-miR-703
- mmu-miR-706
- mmu-miR-709
- mmu-miR-7b-5p

microRNA set: response to radiation (GO:0009314)
